# TCEA2

Organism: Homo sapiens
Source: Harmonizome dataset Pathway Commons Protein-Protein Interactions
Set type: interacting protein
Association: protein-protein associations from low-throughput or high-throughput protein-protein interaction data
Measurement: association by data aggregation

transcription elongation factor A (SII), 2. The protein encoded by this gene is found in the nucleus, where it functions as an SII class transcription elongation factor. Elongation factors in this class are responsible for releasing RNA polymerase II ternary complexes from transcriptional arrest at template-encoded arresting sites. The encoded protein has been shown to interact with general transcription factor IIB, a basal transcription factor. Two transcript variants encoding different isoforms have been found for this gene. [provided by RefSeq, Jul 2008] (NCBI Entrez Gene Database, 6919)

Genes (38):
AKT1S1, APP, CAMKV, CAND1, CCSER2, CDK11B, CENPT, CPSF6, DCAF10, DHRS2, DHX16, DNAJB9, EAF2, EIF4A3, FBF1, GRIPAP1, GTF2B, HNRNPK, KLC4, LSM4, MAGEA11, MAGED2, MARK3, MCM2, NELFA,
PARP1, PNN, POLR2J, RPA1, SH3GL2, SNW1, TAX1BP3, TCEA1, TNIP1, TNPO1, TRAF2, UBC, WDR47

Link: http://www.ncbi.nlm.nih.gov/gene/6919
